# Radiation Pneumonitis

Organism: Homo sapiens
Source: Rat Genome Database disease ontology annotations
Evidence codes: IAGP association of genotype and phenotype; IDA direct assay; IEP expression pattern; ISO sequence orthology

Inflammation of the lung due to harmful effects of ionizing or non-ionizing radiation.

Genes annotated directly (21):
- ALOX5 (arachidonate 5-lipoxygenase): ISO PMID:1886988
- ATM (ATM serine/threonine kinase): susceptibility, IAGP PMID:20171797
- C3 (complement C3): IEP PMID:20510197
- C4BPA (complement component 4 binding protein alpha): IEP PMID:20510197
- CBLB (Cbl proto-oncogene B): susceptibility, IAGP PMID:26732495
- CCL17 (C-C motif chemokine ligand 17): ISO PMID:15293604
- CCL22 (C-C motif chemokine ligand 22): ISO PMID:15293604
- CCN2 (cellular communication network factor 2): treatment, ISO PMID:34036875
- HBB (hemoglobin subunit beta): severity, IDA PMID:31440097
- IL13 (interleukin 13): susceptibility, IAGP PMID:20811626
- IL1A (interleukin 1 alpha): susceptibility, IAGP PMID:20811626
- IL1B (interleukin 1 beta): treatment, ISO PMID:34036875
- IL6 (interleukin 6): treatment, ISO PMID:34036875
- MIF (macrophage migration inhibitory factor): susceptibility, IAGP PMID:20811626
- NOS3 (nitric oxide synthase 3): susceptibility, IAGP PMID:20811626
- SFTPD (surfactant protein D): susceptibility, IEP PMID:20459699
- SMAD3 (SMAD family member 3): treatment, ISO PMID:34036875
- TGFB1 (transforming growth factor beta 1): IEP PMID:19943923; ISO PMID:18411002 | susceptibility, IAGP PMID:19380441 | treatment, ISO PMID:34036875
- TNF (tumor necrosis factor): susceptibility, IAGP PMID:20811626
- TNFRSF1A (TNF receptor superfamily member 1A): ISO PMID:18347190
- VTN (vitronectin): IEP PMID:20510197

Identifier: DOID:9008604
Synonyms: Radiation Pneumonia; Radiation Pneumonias; Radiation Pneumonitides
Parent terms: is a radiation-induced lung injury
